# aortic valve formation

Organism: Mus musculus
Source: Gene Ontology annotations
Aspect: biological process
Evidence codes: IEA electronic annotation; ISO sequence orthology

The developmental process pertaining to the initial formation of the aortic valve from unspecified parts. This process begins with the specific processes that contribute to the appearance of the discrete structure and ends when the structural rudiment is recognizable.

Genes annotated directly (1):
- Rhoa (ras homolog family member A): involved in, IEA; ISO

Identifier: GO:0003189
Parent terms: is a heart valve formation; part of aortic valve morphogenesis
